# DACH1 (dachshund family transcription factor 1)

Organism: Homo sapiens
Source: ChEA3 tissue library, lung
Content: genes co-expressed with the factor in samples of this tissue

Co-expressed genes (300):
CYYR1, RSPO2, ADGRL2, LIFR, GPC3, PCDH12, BMP5, PTPRD, MEOX2, CD93, RASL12, TBX4, APLNR, ZNF423, SCN7A, TEK, ADGRB3, CDO1, CALCRL, ADH1B, CDH5, EDNRB, GDF10, WNT2, KDR,
PRDM6, ITGA8, GUCY1A2, FAM162B, NKD1, COL6A6, RXFP1, EDNRA, PTH1R, TMEM132C, COL21A1, ERG, KIAA0408, ABCA8, A2M, ROBO2, SLIT2, PIEZO2, SEMA6A, CD34, LYVE1, BMPR2, GAB1, KCNK3, VEGFD,
GRIA1, TCF21, CLEC14A, SHROOM4, FZD1, DCHS1, KCTD12, LDB2, NYNRIN, EMID1, PTPRB, FHL1, PCDH17, PREX2, MYH10, FAM13C, LEPR, C1QTNF7, ENPEP, NHSL1, IGSF10, SPARCL1, QKI, TCF4, NAALAD2,
EFCC1, KCNT2, ROBO4, BCL6B, ABI3BP, FGD5, KL, FREM1, ACVRL1, HSPA12B, ZNF704, TSPAN12, RAPGEF4, EPAS1, RAPGEF5, EMCN, TRPC6, HECW2, EGFL6, ECM2, JAM2, SELENOP, ACE, PLXDC2, ARHGAP31,
STXBP6, FHL5, MMRN2, DDX17, RHOJ, SGCG, IL33, RAMP2, PEG3, CGNL1, AQP4, TNS1, MEF2A, NDNF, DLC1, AOC3, ANOS1, CTDSP2, PLEKHH2, CD36, GIMAP8, ENPP2, CNTN6, SPON1, TGFB3,
CYBRD1, HECTD2, NXPH3, MGAT3, FREM2, TIMP3, GUCY1A1, FMO2, ZNF711, PTCH1, ARHGEF15, NFIB, LHFPL6, NPNT, SOX7, ZNF300P1, GNAQ, FAT4, NOTCH4, UNC5C, SCN4B, LTBP4, OR5AK4P, TBX5, RASIP1,
KANK2, DIPK2B, SMARCA5, CHRDL1, APCDD1, AXIN2, LMCD1, HEYL, CCDC85A, LMO2, ZNF662, GRK5, BMPER, CLIC5, DOCK4, SASH1, C1orf115, GATA5, DKK2, PRX, HEG1, SLC40A1, HMGCLL1, MAMDC2, CTSO,
ETV1, FXYD6, KIDINS220, RP5-1052I5.2, PLAGL1, RGS7BP, PTPN21, PDZD2, PLPPR4, TLE2, THSD1, COL6A5, DAAM2, ARAP3, SEMA3G, SLIT3, TIA1, LIMCH1, PGR, SOX5, GFRA2, SLC25A27, SMAD9, DPYSL2, WWC2,
SNX1, PALD1, CD302, KANK4, CLEC3B, LRCH1, ZEB2, VASH1, ITGA9, CADM1, MEF2C, ADARB1, SSBP3, ARGLU1, HHIP, SEMA6D, C1orf198, SETBP1, TACC1, ADGRF5, TSPAN18, HBG2, FRY, EPB41L2, SH3D19,
KCNK17, ADGRL3, S1PR1, SULT1E1, RAP2A, PECAM1, ARHGAP20, NEK7, CCM2L, PHF10, TRIL, STAB2, TMEM100, DISP1, EMP2, P2RY14, RGL1, PHF2, AQP1, SLCO2A1, ADCY4, TMT1A, PCMTD2, NREP, GPRASP1,
SMAD4, PRELP, C7, CCDC68, RGS5, CBFA2T3, JCAD, VSTM4, ADD1, GABPA, LAMA4, CA4, EFNB2, RTKN2, CALCOCO1, VWF, FBXL3, FGFR2, ARHGEF26, SERTM1, MACF1, PLP1, COL24A1, HEPH, FBN3,
FAT3, NEBL, SLC6A4, ITM2B, MTURN, NOSTRIN, CAT, HPSE2, PJA2, COLEC12, MAOB, RXRG, LUM, ST6GALNAC5, PHACTR2, ADAMTS8, CASKIN2, EXOC3L1, MTARC2, AFDN, UBL3, SULT1C4, ZMYND11, SCARB2, FAM107A
